Organism: Homo sapiens
Source: Enrichr library GeneSigDB
Set type: gene signatures transcribed from tables of published papers
Resource: https://pubmed.ncbi.nlm.nih.gov/22110038/

Genes (27):
AC019178.1, AL731683.1, BTN3A2, C1S, CD83, COQ8A, CTC-316M18.1, EMP3, FUCA1, GCLC, GOT1, HLA-A, HLA-B, HLA-F, HMGCL, HNRNPH2, LGMN, MMP7, NEU1, NONO, PRKAR1B, PTP4A2, RXRB, SSX14P, STAT1,
TAF9, TAX1BP3

Set: 18398031-Fig1
Study: PMID:18398031
